# antigen processing and presentation of endogenous peptide antigen via MHC class Ib via ER pathway TAP-dependent

Organism: Mus musculus
Source: miEAA, miRPathDB GO Biological process mature

microRNAs (6):
- mmu-miR-148a-3p
- mmu-miR-148b-3p
- mmu-miR-152-3p
- mmu-miR-1960
- mmu-miR-378a-3p
- mmu-miR-509-5p
